superoxide dismutase copper chaperone activity (GO:0016532)
Arabidopsis thaliana, miEAA, GO Annotations indirect mature

microRNAs (3):
- ath-miR398c-3p
- ath-miR398b-3p
- ath-miR398a-3p
